Organism: Homo sapiens
Source: Enrichr library Rummagene transcription factors
Set type: gene sets mined from supplementary tables of open-access papers
Resource: https://rummagene.com/

Genes (303):
EP300, ARID1B, CEBPZ, ETS1, TRIP13, MCM2, RBM34, THRA, ZC3H8, NRF1, NCOA4, DNMT1, NR2F2, MCM5, ZNF318, FOXJ2, TBP, GTF3C2, THAP1, NCOR1, HLTF, DEAF1, NKRF, NFRKB, ZMYM3,
U2AF2, CBX8, SPI1, NONO, SFPQ, MYBL2, TEAD4, ZNF354B, SMARCC2, RLF, CTCFL, NELFE, HNRNPLL, SPACDR, ATF4, SKIL, YBX1, RAD21, ILK, TOE1, GATAD2A, SP1, CBFA2T3, SMARCE1, KDM5B,
RAD51, ZFX, SRSF3, LEF1, POU5F1B, ZSCAN29, TAF1, KDM1A, HNRNPK, TFDP1, ZNF830, TAF7, TEAD2, ID3, MYNN, EHMT2, E2F8, NCOA6, TAF9B, CDC5L, KAT8, ZBTB2, MIER1, CCAR2, SOX6,
EP400, NR2F1, ZNF592, XRCC5, CBFA2T2, TBL1XR1, ELK1, CSDE1, PRPF4, E2F7, BRF1, XRCC3, ZFP91, ATF3, GMEB1, JUNB, PYGO2, BHLHE40, IRF2, CBX3, BDP1, MNT, NFE2, FOXA1, HCFC1,
HDAC3, SMARCB1, MEF2D, GTF2A2, RBM39, SAFB2, MAFG, UBTF, MGA, ARHGAP35, PML, MAFK, NBN, MXI1, CBX1, KLF1, ILF3, BRF2, GTF2E2, COMMD3-BMI1, CREM, KHSRP, TAL1, RBM14, MEIS2,
GATAD2B, CREB3, PBX2, NFYA, RFX5, ZKSCAN1, HDAC8, HNRNPUL1, POLR3G, MEF2A, ZBTB7A, KDM4B, EWSR1, BRD9, MITF, ELF4, SIN3B, POLR2B, CC2D1A, SREBF1, PHB2, ETV1, RB1, GTF2B, POU5F1,
ZNF274, BRCA1, BCOR, L3MBTL2, YBX3, E2F4, ZNF143, CUX1, PTTG1, ZBTB33, ZNF507, E4F1, CAVIN1, PTBP1, NFE2L1, ZNF644, RBBP5, U2AF1, NR2C1, ZNF395, ZNF512, NEUROD1, FOS, DIDO1, HMGN3,
THRAP3, ZBTB8A, E2F1, CBX5, POLR2G, FUS, YY1, CREB3L1, TCF7, CTCF, DDX20, NFYB, DPF2, PCBP1, ZNF384, SMAD5, HDAC6, SRSF7, ZKSCAN8, RBM17, JUN, HMBOX1, RBM15, SRSF1, GABPB1,
MBD2, HINFP, GATA2, SNRNP70, RBM14-RBM4, ZHX1, MAX, FOSL1, STAT5A, ESRRA, USF2, ZC3H11B, IRF1, COPS2, POLR3A, ATF7, RELA, SIN3A, PCBP2, AFF1, SMAD1, GATA1, NR4A1, NR2C2, NFIC,
SIX5, ZNF282, SMC3, TFDP3, RBFOX2, TRIM24, PRDM10, ADNP, RBM22, ETV6, ATF2, KLF13, MTA1, PHF8, PHF21A, ZNF263, SNIP1, PHF20, SAP30, ZC3H11A, NR2F6, RCOR1, CEBPB, EMSY, FIP1L1,
JUND, HNRNPL, CHAMP1, HNRNPH1, CTBP1, TAF1L, ZBTB11, ARID3A, SMARCA5, SAFB, PTTG3P, FOXM1, GABPA, ATF1, ZMIZ1, RFX1, MCM3, LARP7, CCNT2, E2F5, VEZF1, ZZZ3, ASH1L, ARID2, SRSF9,
TCF7L2, HES1, NFXL1, POLR2H, MTA3, USF1, SETDB1, NR0B1, MAFF, NUFIP1, KLF16, TAF15, BMI1, E2F6, RBM25, BRD4, DACH1, IRF9, SMAD2, SUPT5H, BACH1, ZFP36, ZBTB40, ETS2, SIRT6,
PKNOX1, PTTG2, ZNF148

Set: PMC7046753-Table 3.xlsx-Base TF NFYB-TF Name A NFYB
Study: PMC7046753
